# regulation of fibrinolysis

Organism: Bos taurus
Source: Gene Ontology annotations
Aspect: biological process
Evidence codes: IEA electronic annotation

Any process that modulates the frequency, rate or extent of fibrinolysis, an ongoing process that solubilizes fibrin, resulting in the removal of small blood clots.

Genes annotated directly (1):
- APOH (apolipoprotein H): involved in, IEA

Further genes annotated to more specific terms (6):
- HRG (histidine rich glycoprotein)
- THBS1 (thrombospondin 1)
- KLKB1 (kallikrein B1)
- SERPINF2 (serpin family F member 2)
- F11 (coagulation factor XI)
- F12 (coagulation factor XII)

Identifier: GO:0051917
Parent terms: is a regulation of blood coagulation
Regulates: regulates fibrinolysis
Child terms with annotated genes: negative regulation of fibrinolysis (4); positive regulation of fibrinolysis (3)
